# cryoglobulinemia

Organism: Homo sapiens
Source: Harmonizome dataset GeneRIF Biological Term Annotations
Set type: biological term
Association: gene-biological term associations from literature-supported statements describing functions of genes
Measurement: association by literature curation

A condition characterized by the presence of cryoglobulins in the blood. Cryoglobulins are abnormal proteins that precipitate within the microvasculature on exposure to cold; microvasculature effects of cryoglobulinemia may result in restricted tissue blood flow, tissue hypoxia, and tissue necrosis. --2004 (Experimental Factor Ontology, EFO_0005846)

Genes (17):
C1QBP, CCL2, CD27, CD81, CXCL10, CXCL11, CXCL13, CXCL9, IFNG, IL1B, IL1R2, IL1RN, IL6, NPPB, TNF, TNFSF13B, VCAM1
